Organism: Bos taurus
Source: Gene Ontology annotations
Aspect: biological process
Evidence codes: IEA electronic annotation

Genes annotated directly (1):
- SUN2 (Sad1 and UNC84 domain containing 2): involved in, IEA

GO term: nuclear matrix anchoring at nuclear membrane
The process in which the nuclear matrix, the dense fibrillar network lying on the inner side of the nuclear membrane, is directly or indirectly linked to the nuclear membrane.
Identifier: GO:0090292
Synonyms: nucleoskeleton anchoring at nuclear membrane
Parent terms: is a nuclear matrix organization; is a maintenance of protein location in nucleus
